Relations of Homo sapiens TTC27 in curated interaction databases, through Pathway Commons

TTC27 interacts with AAR2 (BioGRID) [PMID 26472760, 28515276, 33961781]; ACVR1 (BIND/HPRD) [PMID 15761153]; ARMH3 (BioGRID) [PMID 26344197]; ASNS (BioGRID) [PMID 26344197]; ASXL1 (BioGRID) [PMID 32683582]; BMPR1B (BIND/HPRD) [PMID 15761153]; BRF2 (IntAct) [PMID 17353931]; CCNF (BioGRID) [PMID 36114006]; CCT2 (BioGRID) [PMID 26472760]; CCT3 (BioGRID) [PMID 26472760]; CCT4 (BioGRID) [PMID 26472760]; CCT5 (BioGRID) [PMID 26472760]; CCT6A (BioGRID) [PMID 26472760]; CCT7 (BioGRID) [PMID 26472760]; CD2AP (BioGRID) [PMID 26344197]; CFTR (IntAct/BioGRID) [PMID 26618866]; CLEC16A (BioGRID) [PMID 36538041]; COPS5 (BioGRID) [PMID 31950832]; CRYAA (BioGRID) [PMID 24453475]; CSNK1A1 (BioGRID) [PMID 27684187]; CSTF1 (BioGRID) [PMID 26344197]; CSTF2 (BioGRID) [PMID 26344197]; CTBP2 (BioGRID) [PMID 30585266]; CTDP1 (IntAct/BioGRID) [PMID 31240132]; CUL3 (BioGRID) [PMID 35563538].
TTC27 interacts with DAPK1 (IntAct/BioGRID) [PMID 29513927]; DDRGK1 (BioGRID) [PMID 32807901]; DHFR2 (BioGRID) [PMID 33961781]; DHX15 (BioGRID) [PMID 26344197]; DNAJC12 (BioGRID) [PMID 33961781]; DTNBP1 (BioGRID) [PMID 33961781]; EAPP (BioGRID) [PMID 33961781]; ECD (BioGRID) [PMID 26472760, 33961781]; EFTUD2 (BioGRID) [PMID 26472760, 28515276, 33961781, 35271311]; EGFR (BioGRID) [PMID 23956138]; EGLN3 (BioGRID) [PMID 26972000]; FAF2 (BioGRID) [PMID 26389662]; FBXL12 (BioGRID) [PMID 26124079]; FBXO6 (BioGRID) [PMID 22268729]; GFPT1 (BioGRID) [PMID 26344197]; GPR182 (BioGRID) [PMID 33961781]; GZMH (BioGRID) [PMID 33961781]; HDAC1 (BioGRID) [PMID 34709266]; HDAC11 (IntAct/BioGRID) [PMID 23752268]; HLA-B (BioGRID) [PMID 33961781]; ILVBL (BioGRID) [PMID 33961781]; ITSN1 (IntAct) [PMID 35914814]; KDM1A (BioGRID) [PMID 34709266]; KLK15 (BioGRID) [PMID 33961781]; KLK5 (BioGRID) [PMID 33961781].
TTC27 interacts with LMBR1L (BioGRID) [PMID 31073040]; LRRK2 (IntAct/BioGRID) [PMID 29513927, 31046837]; MAPK3 (BioGRID) [PMID 26344197]; MFHAS1 (IntAct/BioGRID) [PMID 29513927]; MFSD4A (BioGRID) [PMID 33961781]; MGARP (BioGRID) [PMID 33961781]; MTREX (BioGRID) [PMID 26344197]; MYC (IntAct/BioGRID) [PMID 17314511, 29467282]; NCDN (BioGRID) [PMID 26472760, 33961781]; NMD3 (BioGRID) [PMID 26344197]; NPM1 (BioGRID) [PMID 23402259]; NR2C2 (BioGRID) [PMID 30463901]; NTRK1 (BioGRID) [PMID 25921289]; OPALIN (BioGRID) [PMID 33961781]; P2RY6 (IntAct/BioGRID) [PMID 30833792]; P2RY8 (BioGRID) [PMID 33961781]; PHF21A (BioGRID) [PMID 34709266]; PHLDA3 (IntAct/BioGRID) [PMID 17353931]; PLEKHA4 (BioGRID) [PMID 31091453]; PPM1L (IntAct) [PMID 27880917]; PPP2R5D (BioGRID) [PMID 26344197, 33961781]; PRPF8 (BioGRID) [PMID 26472760, 28515276, 33961781]; PTP4A3 (IntAct/BioGRID) [PMID 17353931]; PTPRN2 (BioGRID) [PMID 28675297]; RARA (BioGRID) [PMID 23402259].
TTC27 interacts with RUVBL2 (BioGRID) [PMID 35271311]; S1PR4 (BioGRID) [PMID 33961781]; SCD (BioGRID) [PMID 35271311]; SENP2 (BioGRID) [PMID 29969578]; SNRNP200 (BioGRID) [PMID 26472760, 33961781]; TCP1 (BioGRID) [PMID 26472760]; TGFBR1 (BIND/HPRD) [PMID 15761153]; TIPARP (BioGRID) [PMID 35439318]; TMEM9 (BioGRID) [PMID 33961781]; TRIM14 (BioGRID) [PMID 29053956]; TRIM25 (BioGRID) [PMID 29117863]; TRIM66 (BioGRID) [PMID 31753913]; TRIM67 (BioGRID) [PMID 36215168]; TSC22D1 (IntAct) [PMID 17353931]; TSSC4 (BioGRID) [PMID 33961781]; TXLNA (BioGRID) [PMID 22939629]; UFD1 (BioGRID) [PMID 26344197]; UNC93B1 (IntAct/BioGRID) [PMID 30833792]; UPK2 (BioGRID) [PMID 33961781]; VIPR1 (BioGRID) [PMID 33961781]; VIRMA (BioGRID) [PMID 29507755]; VSIG4 (BioGRID) [PMID 33961781]; ZNHIT2 (BioGRID) [PMID 33961781]; ZRANB1 (BioGRID) [PMID 35944360].